Organism: Mus musculus
Source: miEAA, GO Annotations indirect mature

microRNAs (3):
- mmu-miR-223-3p
- mmu-miR-301a-3p
- mmu-miR-9-5p

microRNA set: vascular endothelial cell response to fluid shear stress (GO:0097699)
